GO term: GTP diphosphatase activity
Species: Saccharomyces cerevisiae S288C
Database: Gene Ontology annotations
Description: Catalysis of the reaction: GTP + H2O = GMP + H+ + diphosphate.
Identifier: GO:0036219
Synonyms: GTP diphosphohydrolase (diphosphate-forming); guanosine 5'-triphosphate pyrophosphohydrolase; GTP diphosphohydrolase activity; GTP pyrophosphatase activity
Parent terms: is a nucleoside triphosphate diphosphatase activity
Aspect: molecular function
Evidence codes: IDA direct assay

Genes annotated directly (1):
- HAM1 (nucleoside triphosphate pyrophosphohydrolase HAM1): enables, IDA PMID:22531138
